Disease: Glomerular Diseases
Species: Rattus norvegicus
Database: Rat Genome Database disease ontology annotations
Description: A set of diseases affecting the glomeruli of the nephron, that may or may not be inflammatory.
Identifier: DOID:9000104
Synonyms: Glomerulopathy
Parent terms: is a kidney disease
Child terms with annotated genes: glomerulonephritis (366); Glomerular Hyperfiltration (1); Podocyte Diseases (14)
Further genes annotated only to more specific terms: 368
Evidence codes: ISO sequence orthology

Genes annotated directly (5):
- C3 (complement C3): ISO from ClinVar PMID:25741868
- Cfi (complement factor I): ISO from ClinVar PMID:24036952
- Col4a4 (collagen type IV alpha 4 chain): ISO from ClinVar PMID:11375996
- Col4a5 (collagen type IV alpha 5 chain): ISO from ClinVar PMID:10094548
- Cubn (cubilin): ISO from ClinVar PMID:15024727
